GO term: mRNA stabilization
Species: Sus scrofa
Database: Gene Ontology annotations
Description: Prevention of degradation of mRNA molecules. In the absence of compensating changes in other processes, the slowing of mRNA degradation can result in an overall increase in the population of active mRNA molecules.
Identifier: GO:0048255
Parent terms: is a regulation of mRNA stability; is a RNA stabilization; is a negative regulation of mRNA catabolic process
Child terms with annotated genes: CRD-mediated mRNA stabilization (10); 3'-UTR-mediated mRNA stabilization (9)
Aspect: biological process
Evidence codes: IBA biological aspect of ancestor; IEA electronic annotation; ISS sequence or structural similarity

Genes annotated directly (3):
- MEIOC (meiosis specific with coiled-coil domain): involved in, IBA; IEA
- TENT5C (terminal nucleotidyltransferase 5C): involved in, IBA; IEA
- VIP (vasoactive intestinal peptide): involved in, ISS

Genes annotated directly: involved in, IEA (20):
ZC3H14, LOC102165761, TRAF5, METTL14, AXIN2, QKI, EIF4ENIF1, LARP1B, PRRC2A, IKBKE, TRAF2, THRAP3, LARP1, NRDE2, FBLL1, NOCT, YBX1, FAM76B, E2F1, GDNF

Genes annotated directly: involved in, IBA (5):
RBM24, TENT5D, TENT5A, DND1, TENT5B

Further genes annotated to more specific terms (17):
PAIP1 CSDE1 ELAVL4 MYD88 PABPC1 TIRAP IGF2BP1 ADARB2 RBM47 IGF2BP2 BOLL ANGEL2 IGF2BP3 HNRNPD TARDBP MAPKAPK2 DHX9
